Organism: Homo sapiens
Source: ChEA3 tissue library, fibroblast
Content: genes co-expressed with the factor in samples of this tissue

Co-expressed genes (300):
RP11-446P9.1, RP5-998G20.1, DASS-312M4.10, DAMA-236L13.19, RP11-702F3.2, RP11-651P23.2, HAUS1P2, RPL36AP10, RHOT1P2, RPEP2, AC079809.2, LY6G6D, RP11-471G13.2, RP11-302F12.4, SPACA5, NDUFB4P4, CCDC191, SNRPCP1, AC010287.1, DENND2C, RP11-93H10.1, ZNF839, PGDP1, SLC2A11, SST,
RP11-713H12.2, TCERG1L, RP11-569G9.7, RPS26P54, TIAM2, RP11-330M2.3, RPL12P5, RP11-85L21.5, GAPDHP26, VDAC1P13, OR9I1, RP11-175I17.6, MOCS1P1, RP11-451H23.1, PDCL3P4, TMEM52B, C6orf62, MPPE1P1, FBXW10, RPL7P51, RP1-172N19.4, MICOS10P2, ODCP, LDHBP2, RP11-574K11.27,
MTCO3P7, RP11-278L15.4, BRAFP1, KRT18P26, KIF25, RP11-365O16.1, ANKRD36BP1, NSRP1P1, RP11-439I14.1, RP11-552E4.5, AC007395.4, PNPT1P1, RP11-392A14.9, CYP4F62P, RP11-420H19.3, HTN3, SEC14L4, AC008565.1, RP11-177N22.2, RP11-311B14.1, BICC1, MTND4P25, RP11-560I19.2, RP11-14K2.1, ARL11,
AC136352.3, NPB, RBM48, CCNB1IP1P3, RPS3AP32, AC005539.2, RP11-630D6.1, GPR179, CTA-714B7.4, CTD-2158P22.1, BOLL, RP1-169K13.3, PLIN5, ADGRG2, GDI2P2, DIS3L, RPL29P28, AC079834.1, CHP1, RP5-961K14.2, CES1P2, SLIRP-OT1, RPS16P9, RSPH10B2, RP11-73B8.1,
NSRP1, ACSM3, MTND2P31, RP11-51L5.2, RP11-321A17.3, RSPH10B, TPTE2P6, RP4-612B18.3, GUSBP5, DPH6, CRTAM, CCDC157, PARP4P2, TASL, HMGB1P29, CISD1P1, WNT9B, IMPDH1P10, NR1I3, MTND4P9, LRMDA, RPL23AP6, AC083863.5, SLC30A2, LDHC,
TMT1AP1, ZNF665, POGLUT1, DUTP7, TMEM105, RPL23AP77, PIGBOS1, AC011998.2, RP11-405L18.4, RP11-674E16.1, ATP6V0D2, CTD-2583A14.11, CD22, RAD51AP1P1, RP4-630J13.1, RPL21P2, FAM133DP, SMAGP, CGAS, RP11-99A14.1, AC067945.3, SULT2B1, CSNK1A1, RP11-126F18.2, ACER1,
AC002486.2, KDM5D, FAM161A, TLK2P1, SPDYE3, BNIP3P5, MTCO3P15, CEACAM1, YWHAQP5, CTNNBL1, RP11-62E14.2, HMGN2P7, CYP2B7P, RP11-288E14.2, HSP90AA6P, SUGT1, PHACTR1, CFAP97D1, PARP4P1, HNRNPA1P24, CEACAM22P, RP11-344N17.6, RP11-75A9.1, MTCO1P25, NBPF17P,
RP11-316E14.2, EEA1, TFR2, ZNF530, AKAP9, AC005077.8, MDS2, XAGE5, RP4-641G12.4, CNN2P1, TPT1P7, SFTPB, CABP4, ADIPOR1P2, RP11-9D8.1, TATDN1P1, RP3-461P17.6, ZNF385C, FDPSP6, RP11-1319K7.1, RP11-195E2.2, RP11-363I22.3, ANKRD20A8P, HBS1L, BOLA3P1,
CATIP, DPYSL2, AGXT, DEMA1, TRPM8, THOC2, RP11-326K13.2, RPL12P19, AC006386.1, AC012005.1, NYAP2, CAPS, MTND1P10, IDNK, RPL32P29, DIRAS2, PLCB1, IL23R, RP11-391L3.5, VENTXP4, AC079922.2, RP11-713C19.2, KLF17, NLRP12, RP1-315G1.1,
GGT6, TBC1D27P, PAPOLG, ABBA01000934.1, RP11-93I21.2, AL354822.1, RANP3, AC156455.2, SDCCAG8, BNIP3P28, RAP2C, CCDC175, CASP1, RARS2, NACA2, TAF1B, ZNF283, SLC26A8, RPL21P11, RPL9P28, C5, DNAAF1, BRCC3, NUCLEOLINP1, ABCA13,
RP5-1000K24.2, VPS35P1, STMND1, MTRF1, RP5-988G15.1, FTLP8, EEF1A1P36, CTSLP6, RP11-78H18.2, CCL15, CCDC144A, RPL3P8, RP11-185N2.1, MAGIX, DELEC1, EEF1GP1, SMU1, RPL21P7, ST18, PRR19, RPL35AP21, ANKRD20A3P, FCAR, ZNF674, KRABD5,
ZNF157, MKRN9P, RP11-307A17.2, GRK7, XRRA1, NOS1, INGX, RPL5P27, GAPDHP71, FKBP1C, STRC, DNAJC27, SAR1A, ANKRD36, AK9, DLEC1, DNAJC22, RP11-267M23.6, AC012454.4, SLC19A3, PPP1R12A, C5AR1, HRH4, EEF1A1P25, HNRNPA1P23

Transcription factor: ZNF600 (zinc finger protein 600)
